GO term: ionotropic glutamate receptor binding
Species: Gallus gallus
Database: Gene Ontology annotations
Description: Binding to an ionotropic glutamate receptor. Ionotropic glutamate receptors bind glutamate and exert an effect through the regulation of ion channels.
Identifier: GO:0035255
Parent terms: is a glutamate receptor binding
Aspect: molecular function
Evidence codes: IBA biological aspect of ancestor; IEA electronic annotation

Genes annotated directly (2):
- NETO1 (neuropilin and tolloid like 1): enables, IBA; IEA
- NETO2 (neuropilin and tolloid like 2): enables, IBA; IEA

Genes annotated directly: enables, IEA (5):
- IGSF11 (immunoglobulin superfamily member 11)
- MAP1A (microtubule associated protein 1A)
- NEDD4 (NEDD4 E3 ubiquitin protein ligase)
- NSF (N-ethylmaleimide sensitive factor, vesicle fusing ATPase)
- SQSTM1 (sequestosome 1)

Genes annotated directly: enables, IBA (6):
SHISA6, SHANK2, DLG3, DLG2, DLG1, SHANK3
